Organism: Homo sapiens
Source: DisGeNET, all sources
Class: Disease or Syndrome

Score 0.3 or more (2):
IL36RN AP1S3

Score below 0.1, mostly text-mined (41):
- IL17A (interleukin 17A)
- TNF (tumor necrosis factor)
- CARD14 (caspase recruitment domain family member 14)
- IL36R (interleukin 36 receptor)
- IL1B (interleukin 1 beta)
- IL17RA (interleukin 17 receptor A)
- IL37 (interleukin 37)
- CAMP (cathelicidin antimicrobial peptide)
- CRP (C-reactive protein)
- IL1A (interleukin 1 alpha)
- APOE (apolipoprotein E)
- CFB (complement factor B)
- CDK9 (cyclin dependent kinase 9)
- CCR6 (C-C motif chemokine receptor 6)
- DSP (desmoplakin)
- FGFR3 (fibroblast growth factor receptor 3)
- CXCL1 (C-X-C motif chemokine ligand 1)
- HLA-A (major histocompatibility complex, class I, A)
- HLA-C (major histocompatibility complex, class I, C)
- HLA-DQB1 (major histocompatibility complex, class II, DQ beta 1)
- IFNG (interferon gamma)
- IL1RN (interleukin 1 receptor antagonist)
- IL6 (interleukin 6)
- CXCL8 (C-X-C motif chemokine ligand 8)
- CXCR2 (C-X-C motif chemokine receptor 2)
- LTA (lymphotoxin alpha)
- PLXNB1 (plexin B1)
- SELENOP (selenoprotein P)
- TLR4 (toll like receptor 4)
- TNFAIP3 (TNF alpha induced protein 3)
- TNIP1 (TNFAIP3 interacting protein 1)
- OLFM4 (olfactomedin 4)
- IL24 (interleukin 24)
- NLRP1 (NLR family pyrin domain containing 1)
- IL19 (interleukin 19)
- IL20 (interleukin 20)
- IL22 (interleukin 22)
- PIPOX (pipecolic acid and sarcosine oxidase)
- IL23A (interleukin 23 subunit alpha)
- ATG16L1 (autophagy related 16 like 1)
- MMEL1 (membrane metalloendopeptidase like 1)

Disease: Generalized pustular psoriasis
UMLS: C0343055
